NEDD8 activating enzyme activity
Candida albicans SC5314, Gene Ontology annotations

Catalysis of the initiation of the NEDD8 (RUB1) conjugation cascade.

Identifier: GO:0019781
Synonyms: RUB1 activating enzyme activity
Parent terms: is a ubiquitin-like modifier activating enzyme activity
Aspect: molecular function
Evidence codes: IBA biological aspect of ancestor

Genes annotated directly (2):
- CAALFM_C501590WA (uncharacterized protein): enables, IBA
- CAALFM_C600500CA (NEDD8-activating protein): enables, IBA
